# Purine-containing Compound Biosynthetic Process (GO:0072522)

Organism: Homo sapiens
Source: Enrichr library GO Biological Process 2026
Set type: genes annotated to a Gene Ontology biological process
Resource: http://www.geneontology.org/

Genes (27):
- PAICS (phosphoribosylaminoimidazole carboxylase and phosphoribosylaminoimidazolesuccinocarboxamide synthase)
- PRPS1L1 (phosphoribosyl pyrophosphate synthetase 1 like 1)
- PANK4 (pantothenate kinase 4 (inactive))
- MTHFD1 (methylenetetrahydrofolate dehydrogenase, cyclohydrolase and formyltetrahydrofolate synthetase 1)
- ACOT7 (acyl-CoA thioesterase 7)
- PPCDC (phosphopantothenoylcysteine decarboxylase)
- PPCS (phosphopantothenoylcysteine synthetase)
- ADSL (adenylosuccinate lyase)
- SLC4A7 (solute carrier family 4 member 7)
- PFAS (phosphoribosylformylglycinamidine synthase)
- COASY (Coenzyme A synthase)
- PANK1 (pantothenate kinase 1)
- PNP (purine nucleoside phosphorylase)
- ADA (adenosine deaminase)
- DCAKD (dephospho-CoA kinase domain containing)
- PRPSAP1 (phosphoribosyl pyrophosphate synthetase associated protein 1)
- PRPSAP2 (phosphoribosyl pyrophosphate synthetase associated protein 2)
- SHMT1 (serine hydroxymethyltransferase 1)
- ACAT1 (acetyl-CoA acetyltransferase 1)
- PRPS2 (phosphoribosyl pyrophosphate synthetase 2)
- PRPS1 (phosphoribosyl pyrophosphate synthetase 1)
- PANK2 (pantothenate kinase 2)
- HPRT1 (hypoxanthine phosphoribosyltransferase 1)
- PPAT (phosphoribosyl pyrophosphate amidotransferase)
- PANK3 (pantothenate kinase 3)
- GART (phosphoribosylglycinamide formyltransferase, phosphoribosylglycinamide synthetase, phosphoribosylaminoimidazole synthetase)
- GMPS (guanosine monophosphate synthase)
